# 3'-phosphoadenosine 5'-phosphosulfate transport

Organism: Dictyostelium discoideum
Source: Gene Ontology annotations
Aspect: biological process
Evidence codes: IBA biological aspect of ancestor

The directed movement of 3'-phosphoadenosine 5'-phosphosulfate, a naturally occurring mixed anhydride synthesized from adenosine 5'-phosphosulfate, into, out of or within a cell, or between cells, by means of some agent such as a transporter or pore.

Genes annotated directly (1):
- DDB_G0269602 (hypothetical protein): involved in, IBA

Identifier: GO:0046963
Synonyms: 3'-phosphoadenosine 5'-phosphosulphate transport; adenosine 3'-phosphate 5'-phosphosulfate transport; PAPS transport
Parent terms: is a purine ribonucleotide transport; is a adenine nucleotide transport; is a sulfur compound transport
Child terms with annotated genes: 3'-phospho-5'-adenylyl sulfate transmembrane transport (1)
